Organism: Homo sapiens
Source: Harmonizome dataset Kinase Library Serine Threonine Kinome Atlas
Set type: kinase
Association: substrate-kinase associations from high-thorughput phosphoproteomics data
Measurement: protein phosphorylation by PSPA

Genes (100):
DENND4C SH3BP5L RCSD1 PERM1 MCM5 KIAA1671 GAK SYDE2 TRIM16 KMT2D FNBP1 MED12 TIMELESS TNIP1 DBN1 BRF1 RRP12 PELP1 MCOLN1 SERPINF1 MKI67 PDE3B FMN2 SCAF1 ABCC5
TPRN WIPF2 CASKIN2 SAMD11 FOXK1 MYO18B SPATA2L HIP1R ASH2L PDS5B PHF10 KIAA0586 ZNF512B SLC12A5 LURAP1 SRSF2 SRSF8 ZCWPW1 VPS4B COL1A1 PAK4 SH3PXD2B RERE PI4K2B KIF13B
MAP1B TBC1D10B TP53BP1 KLHL9 FLNA SYNM ZC3H18 SHOX2 NSUN2 REV3L CCDC9 FHDC1 AGGF1 TRIM56 NUCKS1 ESPNL KCTD12 ZFHX3 BCL2L12 ZNF496 KLC2 RBM20 USP36 MAP2 MAGEA11
ARHGAP45 EPS15 SNX15 SNX19 CLASP1 POLE4 RTEL1 ANK2 MAP2K7 HMX2 CDR2 SETD1A FLNB USPL1 ARFGEF1 JCAD BABAM1 PUM2 LCP2 LIMK2 RBM12B GMIP PPP1R3G ESF1 AFTPH

Set: GSK3A
glycogen synthase kinase 3 alpha. This gene encodes a multifunctional Ser/Thr protein kinase that is implicated in the control of several regulatory proteins including glycogen synthase, and transcription factors, such as JUN. It also plays a role in the WNT and PI3K signaling pathways, as well as regulates the production of beta-amyloid peptides associated with Alzheimer's disease. [provided by RefSeq, Oct 2011] (NCBI Entrez Gene Database, 2931)
